Organism: Homo sapiens
Source: miEAA, miRTarBase mature

microRNAs (2):
hsa-miR-24-3p hsa-miR-335-5p

microRNA set: SULT2A1
